Organism: Mus musculus
Source: miEAA, miRWalk GO mature

microRNAs (7):
- mmu-miR-206-3p
- mmu-miR-7b-5p
- mmu-miR-425-5p
- mmu-miR-181a-5p
- mmu-miR-324-3p
- mmu-let-7b-5p
- mmu-miR-1a-3p

microRNA set: GO0015867 atp transport
